# ZNF473 (zinc finger protein 473)

Organism: Homo sapiens
Source: ChEA3 tissue library, osteoblast
Content: genes co-expressed with the factor in samples of this tissue

Co-expressed genes (300):
GPRIN1, ABCF2, DDX31, CNOT9, URB2, DHX9, XPO5, PDCD11, PTDSS1, HSP90AB1, RNF4, ZBTB9, ZNRF3, CHST1, PPP1R8, PRPF4, TTC4, TATDN2, MED22, HSPA8, PSMD11, ABTB3, MIEF1, GEMIN5, TMEM201,
TMEM177, CHST10, DDX21, GNL3, NOLC1, ALKBH2, DOK2, DCLRE1B, VPS4A, GTF3C2, EIF3B, NOP2, WDR3, CCDC134, SLC25A15, MFSD2A, EIF2S1, CAMK2A, VCP, LARS2, CORO1A, DHX15, TOP3A, GADD45G, MCM6,
RRN3, BEND3, POP1, UBQLN1, PSMD1, AAR2, FXR2, TUBB, STIP1, NUP153, PSME3, MAD1L1, OBI1, LRFN1, DOLPP1, EARS2, DIRAS3, ZBTB39, NETO2, PDSS1, POLR3A, MCMBP, VARS1, BRPF1, RP11-787D11.1,
CSNK2A1, IPO4, HTR7, NONO, FARSB, KCNG1, PAQR4, TTI1, FBXO45, POLR3H, ZW10, SMARCD1, NUP188, EIF5, TMEM179, CSF1R, ZC3HC1, BYSL, ZIK1, RNF34, RTL6, ATP5MF-PTCD1, SP6, HIRA, RRP1B,
DDX18, OR5AU1, C1orf74, DHX37, HPDL, KIF21B, CCNJ, MCM10, IMP4, BHLHA15, POLR1E, COX10, AFG3L2, API5, MTA2, TMEM121B, NAF1, ABCE1, QSOX2, FASTKD4, ZNF689, HARS1, KPNB1, CCNE2, NOL10,
SLC19A1, ZNF92, EIF4H, EFNB3, PIGW, FAM222A, PPAT, ZNF730, AIMP2, BEND5, SRSF1, ITPRIP, ENTR1, GRWD1, ZNF280B, UBR7, CBX2, EPHB2, BOP1, AC114814.2, CCT3, CCAR2, CCT6A, DAXX, HIC2,
DNAJC11, PACSIN2, WDR4, KLHL25, ZBTB42, DDX10, GALNT9, CCNE1, SMOX, RIOX1, TSPAN7, PACC1, BAIAP2, NOC2L, CS, MEPCE, WDR82, MYBBP1A, RP11-15H20.8, CARMIL2, SLC27A4, TTLL4, TRA2B, UBQLN4, LRRC59,
ISG20L2, RPTOR, MECR, VPS37B, NUP58, BRI3BP, DKC1, BRF2, CD2BP2, ARSI, IL10RA, DCAF12, TRIM28, ORC1, RPL7L1, PUS7, DPH2, ALG10, RIC8A, NUP62, DTL, G3BP1, TUBA1C, TUBB3, USP10,
NHSL3, CHTF8, MED17, ZNF142, ZNF443, CCT5, ZNF551, TOPBP1, TRIM16, PTPRN, NUP205, AMD1, AUNIP, FIGNL1, CHTOP, YTHDF2, C8orf33, NUDCD3, OGFOD1, PPRC1, SURF4, FGFRL1, EPHB4, GRB2, TEX55,
HSPD1, NAA15, MAPRE1, SLC45A3, MARCKSL1, GSTCD, NCOA5, PHF21B, MEX3A, PALB2, NRBP1, TMEM164, ORC5, NOL11, SMYD5, ZNF670, HGH1, ZBED4, GTF3C4, MTF2, INTS5, UBIAD1, RFC1, PTPN9, AC115115.4,
PRXL2B, YARS1, HACD3, WDR5, SELENOI, BCAR3, SF3B2, SENP1, YRDC, KRTAP13-2, MKRN2, WDR77, RP13-685P2.7, ZNF48, CSTF2, PDXP, CNNM4, RMI1, CCNJL, PDCD2L, EPOP, DNMT1, SSRP1, DGCR8, GRPEL1,
ZDHHC18, NAA50, SMARCA4, SP7, EIF5A, KCNF1, PITRM1, CAMSAP1, CCDC86, PFAS, ZNF833P, CSK, NCS1, CENPO, RIPPLY2, MCM4, SLC7A5P1, ACLY, RCC2, FTSJ3, NOL6, RAB35, C6orf47, MAPK8IP1, NCLN
